Disease: arthritis
Species: Xenopus tropicalis
Database: Alliance of Genome Resources disease annotations
Description: A bone inflammation disease that involves a response to irritation or injury, characterized by joint pain, swelling, stiffness located in joint.
Identifier: DOID:848
Synonyms: arthritides; inflammatory disorder of joint; polyarthritis
Parent terms: is a bone inflammation disease; is a arthropathy
Child terms with annotated genes: autoimmune interstitial lung, joint, and kidney disease (1); chondrocalcinosis (1); gout (18); rheumatic fever (25); ankylosing spondylitis (28); rheumatoid arthritis (242); septic arthritis (10); osteoarthritis (168); psoriatic arthritis (15)
Evidence codes: IEA electronic annotation

Associated genes (187):
- a2mb: marker via orthology, IEA based on A2m (Rno)
- abcc6 (ATP binding cassette subfamily C member 6): marker via orthology, IEA based on Abcc6 (Rno)
- abcg2: marker via orthology, IEA based on Abcg2 (Rno)
- acan: marker via orthology, IEA based on Acan (Rno)
- ace: marker via orthology, IEA based on Ace (Rno)
- adam10: marker via orthology, IEA based on Adam10 (Rno)
- adam17: marker via orthology, IEA based on Adam17 (Rno)
- adipoq: marker via orthology, IEA based on Adipoq (Rno) | implicated via orthology, IEA based on ADIPOQ (Hsa)
- adk (adenosine kinase): implicated via orthology, IEA based on Adk (Rno)
- ahcy: implicated via orthology, IEA based on Ahcy (Rno)
- ahr: implicated via orthology, IEA based on Ahr (Rno)
- akt1: implicated via orthology, IEA based on Akt1 (Rno)
- anxa1: implicated via orthology, IEA based on Anxa1 (Rno)
- anxa1.3: implicated via orthology, IEA based on Anxa1 (Rno)
- anxa2: implicated via orthology, IEA based on Anxa2 (Rno)
- aoc2: implicated via orthology, IEA based on Aoc3 (Rno)
- aoc3: implicated via orthology, IEA based on Aoc3 (Rno)
- apcs.2: implicated via orthology, IEA based on CRP (Hsa)
- apcs.3: implicated via orthology, IEA based on CRP (Hsa)
- apoa4: marker via orthology, IEA based on Apoa4 (Rno)
- arrb1: marker via orthology, IEA based on Arrb1 (Rno)
- arrb2: marker via orthology, IEA based on Arrb2 (Rno)
- atic: implicated via orthology, IEA based on Atic (Rno)
- b2m: implicated via orthology, IEA based on B2M (Hsa)
- bax: marker via orthology, IEA based on Bax (Rno)
- bcl2: marker via orthology, IEA based on Bcl2 (Rno)
- btk: implicated via orthology, IEA based on Btk (Rno)
- c3: implicated via orthology, IEA based on C3 (Rno)
- c5: implicated via orthology, IEA based on C5 (Rno)
- cabin1: implicated via orthology, IEA based on CABIN1 (Hsa)
- cbl: implicated via orthology, IEA based on Cbl (Rno)
- cblb (Cbl proto-oncogene B, E3 ubiquitin protein ligase): implicated via orthology, IEA based on Cblb (Rno)
- ccl4: marker via orthology, IEA based on Ccl3 (Rno)
- ccl5: marker via orthology, IEA based on Ccl5 (Rno)
- ccn1: implicated via orthology, IEA based on Ccn1 (Rno)
- ccr2: marker via orthology, IEA based on Ccr2 (Rno), Ccr5 (Rno)
- cd40: implicated via orthology, IEA based on CD40 (Hsa)
- cd40lg: marker via orthology, IEA based on Cd40lg (Rno)
- cd44: marker via orthology, IEA based on Cd44 (Rno)
- cd59: implicated via orthology, IEA based on Cd59b (Rno)
- cdkn2b: implicated via orthology, IEA based on CDKN2A (Hsa)
- cnr2: implicated via orthology, IEA based on Cnr2 (Rno)
- cp (ceruloplasmin (ferroxidase)): marker via orthology, IEA based on Cp (Rno)
- cpox: marker via orthology, IEA based on Cpox (Rno)
- crhr1.2: implicated via orthology, IEA based on Crhr1 (Rno)
- crp.1: implicated via orthology, IEA based on CRP (Hsa)
- crp.2: implicated via orthology, IEA based on CRP (Hsa)
- csf1r: implicated via orthology, IEA based on Csf1r (Rno)
- csf3 (colony stimulating factor 3): implicated via orthology, IEA based on CSF3 (Hsa)
- csk: implicated via orthology, IEA based on Csk (Rno)
- ctla4: implicated via orthology, IEA based on CTLA4 (Hsa), Ctla4 (Rno)
- ctsb: marker via orthology, IEA based on Ctsb (Rno)
- ctsk: marker via orthology, IEA based on Ctsk (Rno)
- cxcl2: marker via orthology, IEA based on Cxcl1 (Rno)
- dhodh: implicated via orthology, IEA based on Dhodh (Rno)
- drd1: implicated via orthology, IEA based on Drd1 (Rno)
- drd2 (dopamine receptor D2): implicated via orthology, IEA based on Drd2 (Rno)
- esr2: implicated via orthology, IEA based on Esr2 (Rno)
- faslg: implicated via orthology, IEA based on Faslg (Rno)
- fcgr1: implicated via orthology, IEA based on FCGR1A (Hsa)
- fcrla: implicated via orthology, IEA based on FCGR1A (Hsa) | marker via orthology, IEA based on Fcgr1a (Rno)
- fcrlb: implicated via orthology, IEA based on FCGR1A (Hsa) | marker via orthology, IEA based on Fcgr1a (Rno)
- fgf8: implicated via orthology, IEA based on Fgf8 (Rno)
- flt3: implicated via orthology, IEA based on Flt3 (Rno)
- fos: marker via orthology, IEA based on Fos (Rno)
- foxp3: marker via orthology, IEA based on Foxp3 (Rno)
- gc (group-specific component (vitamin D binding protein)): implicated via orthology, IEA based on GC (Hsa)
- gja1: implicated via orthology, IEA based on Gja1 (Rno)
- gli1: marker via orthology, IEA based on Gli1 (Rno)
- gpi: implicated via orthology, IEA based on GPI (Hsa)
- grin1: marker via orthology, IEA based on Grin1 (Rno)
- grin3a: marker via orthology, IEA based on Grin3a (Rno)
- gusb: marker via orthology, IEA based on Gusb (Rno)
- hif1a: implicated via orthology, IEA based on Hif1a (Rno)
- hmgb1: marker via orthology, IEA based on Hmgb1 (Rno)
- hspd1: implicated via orthology, IEA based on Hspd1 (Rno)
- ifng: implicated via orthology, IEA based on Ifng (Rno)
- igf1: marker via orthology, IEA based on Igf1 (Rno)
- ikbkb: implicated via orthology, IEA based on Ikbkb (Rno)
- ikbkg: implicated via orthology, IEA based on Ikbkg (Rno)
- il10: marker via orthology, IEA based on Il10 (Rno) | implicated via orthology, IEA based on IL10 (Hsa), Il10 (Rno)
- il18: implicated via orthology, IEA based on Il18 (Rno) | marker via orthology, IEA based on Il18 (Rno)
- il1b (interleukin 1 beta): implicated via orthology, IEA based on Il1b (Rno)
- il20: implicated via orthology, IEA based on Il20 (Rno)
- il6: implicated via orthology, IEA based on Il6 (Rno)
- il6st: implicated via orthology, IEA based on IL6ST (Hsa)
- itga4: implicated via orthology, IEA based on Itga4 (Rno)
- itgb2: implicated via orthology, IEA based on Itgb2 (Rno)
- itgb3: implicated via orthology, IEA based on Itgb3 (Rno)
- jak1: implicated via orthology, IEA based on Jak1 (Rno)
- jak2: implicated via orthology, IEA based on Jak2 (Rno)
- jak3 (Janus kinase 3 (a protein tyrosine kinase, leukocyte)): implicated via orthology, IEA based on Jak3 (Rno)
- klkb1: implicated via orthology, IEA based on Klkb1 (Rno)
- kyat1: implicated via orthology, IEA based on Kyat1 (Rno)
- lgals3: marker via orthology, IEA based on Lgals3 (Rno)
- LOC100485927: marker via orthology, IEA based on Tlr2 (Rno)
- LOC100486737: implicated via orthology, IEA based on NLRP1 (Hsa)
- LOC100488970: marker via orthology, IEA based on Fcgr1a (Rno)
- LOC100489735: marker via orthology, IEA based on Mmp3 (Rno)
- LOC100490516: implicated via orthology, IEA based on FCGR1A (Hsa) | marker via orthology, IEA based on Fcgr1a (Rno)
- LOC100490686: implicated via orthology, IEA based on FCGR1A (Hsa) | marker via orthology, IEA based on Fcgr1a (Rno)
- LOC100491214 (matrix metalloproteinase-18): marker via orthology, IEA based on Mmp3 (Rno)
- LOC100491547: marker via orthology, IEA based on Mmp3 (Rno)
- LOC100491706: implicated via orthology, IEA based on NLRP1 (Hsa)
- LOC100491968: implicated via orthology, IEA based on C3 (Rno)
- LOC100492134: implicated via orthology, IEA based on C3 (Rno)
- LOC100492966: implicated via orthology, IEA based on C3 (Rno)
- LOC100493237: marker via orthology, IEA based on Fcgr1a (Rno)
- LOC100493406 (NACHT, LRR and PYD domains-containing protein 12): implicated via orthology, IEA based on NLRP1 (Hsa)
- LOC100494132: implicated via orthology, IEA based on FCGR1A (Hsa) | marker via orthology, IEA based on Fcgr1a (Rno)
- LOC100494460: implicated via orthology, IEA based on FCGR1A (Hsa) | marker via orthology, IEA based on Fcgr1a (Rno)
- LOC100496716: implicated via orthology, IEA based on Il18 (Rno) | marker via orthology, IEA based on Il18 (Rno)
- LOC100497613: implicated via orthology, IEA based on FCGR1A (Hsa)
- LOC100497762: implicated via orthology, IEA based on C3 (Rno)
- LOC100497914 (complement C3): implicated via orthology, IEA based on C3 (Rno)
- LOC101732468: marker via orthology, IEA based on Havcr2 (Rno)
- LOC101732815: marker via orthology, IEA based on Fcgr1a (Rno) | implicated via orthology, IEA based on FCGR1A (Hsa)
- LOC101734099: implicated via orthology, IEA based on C3 (Rno)
- LOC105946710: marker via orthology, IEA based on Ccl3 (Rno)
- LOC105946938: implicated via orthology, IEA based on Il1b (Rno)
- LOC105948225: marker via orthology, IEA based on Fcgr1a (Rno) | implicated via orthology, IEA based on FCGR1A (Hsa)
- LOC108644478: implicated via orthology, IEA based on NLRP1 (Hsa)
- LOC108646250: implicated via orthology, IEA based on C3 (Rno)
- LOC108648274: implicated via orthology, IEA based on FCGR1A (Hsa)
- LOC116406732: implicated via orthology, IEA based on FCGR1A (Hsa) | marker via orthology, IEA based on Fcgr1a (Rno)
- LOC116406853: marker via orthology, IEA based on Fcgr1a (Rno) | implicated via orthology, IEA based on FCGR1A (Hsa)
- LOC116406854 (Fc receptor-like protein 5): implicated via orthology, IEA based on FCGR1A (Hsa)
- LOC116406855: implicated via orthology, IEA based on FCGR1A (Hsa)
- LOC116406858: implicated via orthology, IEA based on FCGR3A (Hsa); IEA based on FCGR1A (Hsa), FCGR3A (Hsa) | marker via orthology, IEA based on Fcgr1a (Rno)
- LOC116406860: implicated via orthology, IEA based on FCGR1A (Hsa), FCGR3A (Hsa); IEA based on FCGR3A (Hsa) | marker via orthology, IEA based on Fcgr1a (Rno)
- mhc1-uaa: implicated via orthology, IEA based on HLA-B (Hsa)
- mhc1-uca: implicated via orthology, IEA based on HLA-B (Hsa)
- mhc2-daa (major histocompatibility complex, class II, DA alpha): implicated via orthology, IEA based on HLA-DQA1 (Hsa)
- mhc2-dab (major histocompatibility complex, class II, DA beta): implicated via orthology, IEA based on HLA-DQB1 (Hsa), HLA-DRB1 (Hsa)
- mif: implicated via orthology, IEA based on Mif (Rno)
- mmp1: implicated via orthology, IEA based on Mmp1 (Rno)
- mmp13l (matrix metallopeptidase 13 (collagenase 3) like): implicated via orthology, IEA based on Mmp13 (Rno)
- mmp9.2: marker via orthology, IEA based on Mmp9 (Rno)
- mtor (mechanistic target of rapamycin kinase): marker via orthology, IEA based on Mtor (Rno)
- myod1: marker via orthology, IEA based on Myod1 (Rno)
- myog: implicated via orthology, IEA based on Myog (Rno)
- ncf1: implicated via orthology, IEA based on Ncf1 (Rno)
- nlrp12: implicated via orthology, IEA based on NLRP1 (Hsa)
- nos2: implicated via orthology, IEA based on Nos2 (Rno)
- nos3: marker via orthology, IEA based on Nos3 (Rno)
- npsr1: implicated via orthology, IEA based on Npsr1 (Rno)
- nr3c1: marker via orthology, IEA based on Nr3c1 (Rno)
- nras: marker via orthology, IEA based on Nras (Rno)
- nts: marker via orthology, IEA based on Nts (Rno)
- p2ry12 (purinergic receptor P2Y, G-protein coupled, 12): implicated via orthology, IEA based on P2ry12 (Rno)
- pam: implicated via orthology, IEA based on Pam (Rno)
- parp1: implicated via orthology, IEA based on PARP1 (Hsa)
- pdyn: marker via orthology, IEA based on Pdyn (Rno)
- pomc: marker via orthology, IEA based on Pomc (Rno)
- ptch1: marker via orthology, IEA based on Ptch1 (Rno)
- ptger2: marker via orthology, IEA based on Ptger2 (Rno)
- ptger4: implicated via orthology, IEA based on Ptger4 (Rno) | marker via orthology, IEA based on Ptger4 (Rno)
- ptges: marker via orthology, IEA based on Ptges (Rno)
- ptges3: marker via orthology, IEA based on Ptges3 (Rno)
- ptgir: marker via orthology, IEA based on Ptgir (Rno)
- ptgs1: marker via orthology, IEA based on Ptgs1 (Rno)
- ptgs2: implicated via orthology, IEA based on Ptgs2 (Rno)
- ptpn22: marker via orthology, IEA based on Ptpn22 (Rno)
- serpinc1: marker via orthology, IEA based on Serpinc1 (Rno)
- shh (sonic hedgehog): marker via orthology, IEA based on Shh (Rno)
- smad3: marker via orthology, IEA based on Smad3 (Rno)
- smo: marker via orthology, IEA based on Smo (Rno)
- socs3: marker via orthology, IEA based on Socs3 (Rno)
- stat1: implicated via orthology, IEA based on Stat1 (Rno)
- stat3: implicated via orthology, IEA based on Stat3 (Rno)
- stat3.2: implicated via orthology, IEA based on Stat3 (Rno)
- tgfb1: marker via orthology, IEA based on Tgfb1 (Rno)
- tgfbr2: marker via orthology, IEA based on Tgfbr2 (Rno)
- timp4 (TIMP metallopeptidase inhibitor 4): implicated via orthology, IEA based on Timp4 (Rno)
- tjp1: marker via orthology, IEA based on Tjp1 (Rno)
- tlr2 (toll like receptor 2): marker via orthology, IEA based on Tlr2 (Rno)
- tlr3: marker via orthology, IEA based on Tlr3 (Rno)
- tnf (tumor necrosis factor): marker via orthology, IEA based on Tnf (Rno)
- tnfrsf11b (tumor necrosis factor receptor superfamily member 11b): marker via orthology, IEA based on Tnfrsf11b (Rno)
- tnfrsf1a: marker via orthology, IEA based on Tnfrsf1a (Rno)
- vim: implicated via orthology, IEA based on Vim (Rno)
- vip: implicated via orthology, IEA based on Vip (Rno)
- XB5960289 (provisional ortholog of Fc receptor like 4): implicated via orthology, IEA based on FCGR1A (Hsa) | marker via orthology, IEA based on Fcgr1a (Rno)
- XB5991177: marker via orthology, IEA based on Fcgr1a (Rno)
- XB986811: marker via orthology, IEA based on Ctsk (Rno)
- xdh: marker via orthology, IEA based on Xdh (Rno)
- xylt1: marker via orthology, IEA based on Xylt1 (Rno)

Further genes annotated to more specific terms (300):
a1cf, acta2, adam12, adamts14, adamts4, adamts5, aire, ankh, ano6, anxa5, apoe, ar, aspn, atf6, atp7a, azgp1 (provisional), bad, bag6, bdnf, becn1, bglap, bmp2, bmp4, bmp7, bmpr1a,
bpil, btn2a1, btnl8, c4a, ca1, ca2, casp1, casp10, casp3.2, casp6, casp7, casp8, casp9, cast, cav1, ccr7, cd36, cd36l, cd80, cebpb, chrna7, ciita, cilp, clec16a, clec3b,
clec4ml, col10a1, col1a1, col2a1, col3a1, col9a1, copa, ctnnb1, cxcr3.2, cyp19a1, cyp1a1, ddit3, ddr2, dgat2, dkk1, dll4, dnase2, dnmt1, e2f1, edn1, eef1a1, efemp1, efemp2, egr1, eif2ak3,
eln1, enpp1, epas1, epo, erg, ern1, errfi1, esco2, esr1, f2, fas, fgfr1, fn1, foxo3, frzb, gapdh, gdf5, gdnf, gh2, ghr, grk5, grk6, gsn, gsr, gstm1,
gstt1, hbp1, hgf, hmgb2, hmox1, hnrnpa2b1, hnrnph1, hprt1, hsp70, hsp90aa1, hspa1b, hspa1l, hspa4, hspa5, hspa9, hspb1, id3, igf1r, igf2, ihh, il4r, il6r, inhba, ins, irak1,
irf5, itpa, jag1, kat2b, kdm5a, kdrl, kif5a, kl, kmt2c, lacc1, lef1, lep, lepr, LOC100485074, LOC100485233, LOC100487769, LOC100489587, LOC100489659, LOC100489750, LOC100490728, LOC100490829, LOC100494525, LOC100494645, LOC100494743, LOC100494817,
LOC100494903, LOC100495215, LOC100495695, LOC100496615, LOC100496798, LOC100496876, LOC100497039, LOC100497195, LOC100497748, LOC101730495, LOC101731336, LOC101731406, LOC101731430, LOC101731445, LOC101731793, LOC101733331, LOC101733514, LOC101733573, LOC101733623, LOC105945166, LOC105947414, LOC105948365, LOC108644479, LOC108647333, LOC116406716,
LOC116407732, LOC116407809, LOC116407810, LOC116407811, LOC116407812, LOC116408033, LOC116412004, LOC116412419, lpar1, lrp5, lrpap1, lrrk2, lta, map1lc3a, map1lc3b, map3k14, matn3, mbd2, mbd4, mbl2, MGC108147, mhc1-uba1.2, mhc1-uba12, mhc1-uba13, mhc1-uba13.2,
mhc1-uba13.3, mhc1-uba13.4, mhc1-uba14, mhc1-uba15, mhc1-uba16, mhc1-uba16.2, mhc1-uba16.3, mhc1-uba2.2, mhc1-uba4, mhc1-uba5, mhc1-uba6, mhc1-uba7.2, mhc1-uba7.3, mhc1-uba7.4, mhc1-uba7.5, mhc1-uba7.6, mhc1-uda, mmp14, mmp2, mr1l, mthfr, muc1, muc19, muc5ac, myl3,
napepld, ncam1, ncf2, ncf4, ncor2, nefl, nfatc1, nfkbia, nfkbil1, ngf, notch4, oprm1, pdgfb, pecam1, penk, pik3r1, pla2g7, plg, pon2, prps1, pstpip1, rorc, rps6, satb1, sell,
selp, sema3c, serpina1, sh2d2a, slc11a1, slc22a4, slc22a5, slc26a2, snai1, socs1, sod2, st14, stat4, syvn1, tab2, tab3, tap1, tap2, tent5a, tgfa, tgfbr1, thbd, thbs1, tnfrsf10b, tnfsf10,
tnfsf13b, trpa1, trpv1, trpv4, trpv4l, trpv4l.2, trpv4l.3, twist1, txlna, tyms, tyrobp, ulk1, umod.3, uox, vcam1, vdr, vegfa, vegfb, XB5802829, XB5810166, XB5886928, zap70, zeb1, zeb2, zfp36
